gluconokinase activity
Sus scrofa, Gene Ontology annotations

Catalysis of the reaction: D-gluconate + ATP = 6-phospho-D-gluconate + ADP + 2 H+.

Identifier: GO:0046316
Parent terms: is a kinase activity; is a phosphotransferase activity, alcohol group as acceptor
Aspect: molecular function
Evidence codes: IBA biological aspect of ancestor; IEA electronic annotation

Genes annotated directly (1):
- IDNK (IDNK gluconokinase): enables, IEA; IBA
